Organism: Homo sapiens
Source: miEAA, NPInter mature

microRNAs (1):
- hsa-miR-23b-3p

microRNA set: BCL2L1
